# mitotic recombination

Organism: Drosophila melanogaster
Source: Gene Ontology annotations
Aspect: biological process
Evidence codes: IBA biological aspect of ancestor

The exchange, reciprocal or nonreciprocal, of genetic material between one DNA molecule and a homologous DNA region that occurs during mitotic cell cycles.

Genes annotated directly: involved in, IBA (5):
- spn-D (spindle D)
- Ercc1 (Ercc1)
- mei-9 (meiotic 9)
- spel1 (spellchecker1)
- spn-A (spindle A)

Further genes annotated to more specific terms (2):
rad50, spn-B

Identifier: GO:0006312
Parent terms: is a DNA recombination
Child terms with annotated genes: telomere maintenance via recombination (2); resolution of mitotic recombination intermediates (1)
